# decreased urine osmolality

Organism: Mus musculus (genes given as human orthologs)
Source: Harmonizome dataset MPO Gene-Phenotype Associations
Set type: phenotype
Association: gene-phenotype associations from phenotyping studies of knockout mice
Measurement: association by various assays depending on phenotype

reduction in the amount of ions in the urine compared to the normal state (Mammalian Phenotype Ontology, MP_0002988)

Genes (48):
AQP3 AVP KCNJ1 WWTR1 AQP4 UOX REN MPV17 SCARB2 APLNR AKR1B1 AQP1 SIRT1 TFAP2B SLC14A1 PLA2G4A ADCY6 SLC5A2 NEDD4L SLC2A9 LIN7C CLN3 AGT SLC14A2 CLDN2
PPP3CA PTGER1 CD63 TGFB1 AQP2 SLC4A4 BSND AVPR2 ATP6V1B1 SLC12A1 UMOD VAMP8 IFT88 ACE CLTRN AQP11 SCTR NPR3 CYP11B1 SLC4A11 SLC4A1 GNAS CLCNKB

Link: http://www.informatics.jax.org/searches/Phat.cgi?id=MP:0002988
